# PMC6092419-mmc1.xlsx-Sheet2-HS Gene Name MAP3K14

Organism: Homo sapiens
Source: Enrichr library Rummagene kinases
Set type: gene sets mined from supplementary tables of open-access papers
Resource: https://rummagene.com/

Genes (219):
ACOT1 ACOT2 ACTR3B AMY1A AMY1B AMY1C AMY2A AMY2B AQP7 AQP7B AQP7P3 ARHGAP11A ARHGEF5 BOLA2 BOLA2B CCL18 CCL3 CCL3L1 CCL3L3 CCL4 CCL4L1 CCL4L2 CES1 CES1P1 CFHR1
CFHR2 CGB1 CGB2 CGB3 CGB5 CGB7 CGB8 CHRFAM7A CHRNA7 CRHR1 CROCC DEFA5 DHFR DHFR2 DRD5 DUSP22 EEF1A1 EEF1A1P5 EEF1A2 ELOA ERC2 ESPN FAM90A1 FAM90A10 FAM90A12
FAM90A13 FAM90A14 FAM90A15 FAM90A16 FAM90A17 FAM90A18 FAM90A19 FAM90A20 FAM90A22 FAM90A23 FAM90A24 FAM90A26 FAM90A27P FAM90A2P FAM90A5 FAM90A7 FAM90A8 FAM90A9 FCGR1A FCGR1BP FGF7 FRG1 FRMPD2 FRMPD2B GGT1
GGT2P GGT3P GGTLC1 GGTLC2 GGTLC3 GPRIN2 GTF2H2 GTF2H2C GTF2H2C_2 GTF2I GTF2IRD2 GTF2IRD2B GUSB H2BC18 HEATR4 HYDIN KANSL1 KRT14 KRTAP9-2 KRTAP9-3 KRTAP9-4 KRTAP9-6 KRTAP9-7 KRTAP9-8 KRTAP9-9
LGALS9 LGALS9B LGALS9C LHB LILRA1 LILRA2 LILRA3 LILRA4 LILRA6 LILRB1 LILRB2 LILRB5 LINC02210-CRHR1 LRRC37A LRRC37A2 LRRC37A3 LRRC37B MAPK8IP1 MBD3L2 MBD3L2B MBD3L3 MBD3L4 MBD3L5 MST1 MST1L
NAIP NCF1 NCF1B NCF1C NOTCH2 NPEPPS OCLN PCDHB13 PCDHB8 PDE4DIP PDXDC1 PDXDC2P PGA3 PGA4 PGA5 PLA2G10 PMS2 POLR2J POLR2J2 POLR2J3 PRSS1 PRSS2 PRSS3 PRSS3P2 PTPN20
RAMAC RAMACL RASA4 RASA4B RDM1 RFPL1 RFPL2 RFPL3 RFPL4A RFPL4AL1 RHCE RHD RPL23 RPL23A SERF1A SERF1B SLX1A SLX1B SMARCA2 SMN1 SMN2 SPDYE4 SRGAP2 STAG3 TCAF2
TCAF2C TMEM254 UBE2Q2 UGT2B10 UGT2B11 UGT2B15 UGT2B17 UGT2B28 UGT2B4 UGT2B7 UPK3BL1 USP17L1 USP17L10 USP17L11 USP17L12 USP17L13 USP17L15 USP17L17 USP17L18 USP17L19 USP17L2 USP17L20 USP17L21 USP17L22 USP17L24
USP17L25 USP17L26 USP17L27 USP17L28 USP17L29 USP17L3 USP17L30 USP17L4 USP17L5 USP17L6P USP17L7 USP17L8 WASH2P WASH3P WASH4P WASH6P WASHC1 ZNF322 ZNF880

Study: PMC6092419
